Organism: Mus musculus
Source: miEAA, miRWalk GO mature

microRNAs (7):
mmu-miR-20b-5p mmu-miR-146a-5p mmu-miR-93-5p mmu-miR-340-5p mmu-miR-16-5p mmu-miR-15a-5p mmu-miR-150-5p

microRNA set: GO0042088 t helper 1 type immune response
